Organism: Candida tropicalis MYA-3404
Source: Gene Ontology annotations
Aspect: biological process
Evidence codes: IEA electronic annotation

Genes annotated directly (2):
- MSW1 (tryptophan--tRNA ligase): acts upstream of or within, IEA
- WRS1 (tryptophan--tRNA ligase): acts upstream of or within, IEA

GO term: tryptophanyl-tRNA aminoacylation
The process of coupling tryptophan to tryptophanyl-tRNA, catalyzed by tryptophanyl-tRNA synthetase. The tryptophanyl-tRNA synthetase is a class-I synthetase. The activated amino acid is transferred to the 2'-OH group of a tryptophan-accetping tRNA. The 2'-O-aminoacyl-tRNA will ultimately migrate to the 3' position via transesterification.
Identifier: GO:0006436
Parent terms: is a tRNA aminoacylation for protein translation
